# heart tube

Organism: Danio rerio
Source: ZFIN single-gene phenotypes, by affected structure or process
Aspect: zebrafish anatomy

Cavitated compound organ that will become the adult heart following looping morphogenesis and valve formation.

Genes whose perturbation gives this phenotype (192):
- rbpja: (decreased length) WT + MO3-rbpja ZDB-PUB-061116-11
- tbx5a: (edematous) tbx5a<hu6499/hu6499> ZDB-PUB-210811-6; (present) tbx5a<m21/m21> ZDB-PUB-020913-3; (linear) tbx5a<m21/m21> ZDB-PUB-020913-3; 2 more
- smarcc1a (SWI/SNF related BAF chromatin remodeling complex subunit C1a): (increased distribution) smarcc1a<sk29/sk29> ZDB-PUB-230422-49
- tbxta: (mislocalised radially) WT + MO1-tbxta ZDB-PUB-091023-7
- ambra1a (autophagy and beclin 1 regulator 1a): (malformed) WT + MO1-ambra1a ZDB-PUB-200423-6
- kat2b: (decreased amount) WT + CRISPR1-kat2b ZDB-PUB-171128-11; (decreased distribution) WT + CRISPR1-kat2b ZDB-PUB-171128-11; (spatial pattern) WT + CRISPR1-kat2b ZDB-PUB-171128-11
- carmil3: (determination of heart left/right asymmetry decreased process quality) carmil3<stl413/stl413> (AB/TU) ZDB-PUB-211003-6; (mislocalised) carmil3<sa19830/sa19830> (AB/TU) ZDB-PUB-211003-6; (determination of heart left/right asymmetry decreased process quality) carmil3<sa19830/sa19830> (AB/TU) ZDB-PUB-211003-6; 3 more
- vgll4b: (mislocalised) AB/TU + MO1-vgll4b ZDB-PUB-190913-12; (mislocalised) vgll4b<va2/va2> ZDB-PUB-190913-12; (mislocalised) AB/TU + MO2-vgll4b ZDB-PUB-190913-12
- mbd3a: (mislocalised) AB/TU + MO1-mbd3a ZDB-PUB-190913-12
- itgb1b: (positional polarity) WT + MO3-itgb1b ZDB-PUB-100929-2
- ocrl: (displaced to whole organism central region) AB/TL + MO3-ocrl ZDB-PUB-120111-34; (displaced to whole organism right side) AB/TL + MO3-ocrl ZDB-PUB-120111-34
- ids: (decreased amount) ia11Tg + MO1-ids ZDB-PUB-170324-4
- spaw: (bilateral symmetry) WT + MO3-spaw ZDB-PUB-130208-3; (position) spaw<t30973> (TU) ZDB-PUB-060606-1; (extracellular matrix ventralized) spaw<t30973/t30973> ZDB-PUB-210223-10; 1 more
- unm_t30499: (shape) unm_t30499<t30499> (TU) ZDB-PUB-060606-1
- unm_t30809: (position) unm_t30809<t30809> (TU) ZDB-PUB-060606-1
- jmjd6: (absent) WT + MO2-jmjd6 ZDB-PUB-041008-11
- unm_t30977: (position) unm_t30977<t30977> (TU) ZDB-PUB-060606-1
- ift57: (position) WT + MO1-ift57 ZDB-PUB-071210-31
- hat: (decreased functionality) hat<te313/te313> ZDB-PUB-970210-34
- arfgef2: (straight) WT + MO1-arfgef2 ZDB-PUB-190615-11
- daw1: (bilateral symmetry) daw1<b1403/b1403> (AB) ZDB-PUB-220622-4; (mislocalised radially) AB + MO1-daw1 ZDB-PUB-100625-18
- nkd1: (bifurcated) WT + MO3-nkd1 ZDB-PUB-101004-30
- hapln1a (hyaluronan and proteoglycan link protein 1a): (extracellular matrix symmetrical) AB + MO3-hapln1a + MO4-tp53 ZDB-PUB-210223-10; (extracellular matrix symmetrical) hapln1a<sh580/sh580>; s974Tg/s974Tg; sh511Tg/sh511Tg ZDB-PUB-210223-10
- unm_t30971: (position) unm_t30971<t30971> (TU) ZDB-PUB-060606-1
- supt6h: (aplastic) supt6h<sbu2/sbu2> ZDB-PUB-070629-6
- cacnb2a: (increased fragility) f2Tg + MO1-cacnb2a ZDB-PUB-120127-3
- pals1a: (decreased length) pals1a<m520>; twu34Tg ZDB-PUB-070210-8; (cardiac muscle cell size) twu34Tg + MO3-pals1a + MO4-tp53 ZDB-PUB-080722-12; (cardiac muscle cell structure) twu34Tg + MO3-pals1a + MO4-tp53 ZDB-PUB-080722-12; 1 more
- atp1a1a.1: (decreased length) atp1a1a.1<la1/la1> (EKW) ZDB-PUB-070210-8; (decreased length) twu34Tg + MO1-atp1a1a.1 ZDB-PUB-070210-8
- csad: (malformed) AB + MO2-csad ZDB-PUB-120822-36; (malformed) AB + MO1-csad ZDB-PUB-120822-36
- unm_t30970: (position) unm_t30970<t30970> (TU) ZDB-PUB-060606-1
- pkd2: (random pattern) pkd2<hu2173/hu2173> ZDB-PUB-210223-10; (embryonic heart tube left/right pattern formation process quality) AB + MO9-pkd2 ZDB-PUB-210828-41; (spatial pattern) pkd2<hu2173/hu2173> ZDB-PUB-210223-10
- ubxn10 (UBX domain protein 10): (mislocalised) AB + MO1-ubxn10 ZDB-PUB-150923-1
- hey2: (increased distribution) hey2<hsc25/hsc25> ZDB-PUB-181026-14; (increased amount) hey2<hsc25/hsc25> ZDB-PUB-181026-14
- smyd1b: (absent) smyd1b<tm123a/tm123a> ZDB-PUB-250126-2
- ndrg4: (morphology) WT + MO2-ndrg4 ZDB-PUB-080415-16
- camk2b2: (inverted) WT + MO2-camk2b2 ZDB-PUB-100719-59; (centered) WT + MO2-camk2b2 ZDB-PUB-100719-59
- sphk2: (increased amount) sphk2<wcm2/wcm2> ZDB-PUB-170929-3; (split bilaterally) sphk2<wcm2/wcm2> ZDB-PUB-150523-9
- gata4: (malformed) WT + MO3-gata4 ZDB-PUB-070920-17
- smad4a: (decreased distribution) WT + MO6-smad4a ZDB-PUB-160802-5
- mbd3b: (mislocalised) AB/TU + MO3-mbd3b ZDB-PUB-190913-12
- rnf31: (spatial pattern) AB + MO2-rnf31 ZDB-PUB-211224-1; (spatial pattern) AB + MO1-rnf31 ZDB-PUB-211224-1
- unm_t30379: (hypertrophic) unm_t30379<t30379> (TU) ZDB-PUB-060606-1
- unm_t30840: (position) unm_t30840<t30840> (TU) ZDB-PUB-060606-1
- pbx4: (malformed) pbx4<b557/b557> (AB) ZDB-PUB-181026-13; (decreased amount) pbx4<b557/b557> (AB) ZDB-PUB-160116-5; (increased distribution) pbx4<b557/b557> (AB) ZDB-PUB-160116-5
- cited2: (morphology) AB + MO2-cited2 ZDB-PUB-190807-2; (morphology) AB + MO1-cited2 + MO2-cited2 ZDB-PUB-190807-2; (morphology) AB + MO1-cited2 ZDB-PUB-190807-2
- isl2b: (decreased amount) isl2b<uhm1/uhm1> ZDB-PUB-170121-4
- s1pr2: (duplicated) s1pr2<m93/m93> ZDB-PUB-970210-24; (bifurcated) s1pr2<m93/m93> ZDB-PUB-970210-24; (duplicated) s1pr2<m93/m93> ZDB-PUB-120928-22; 14 more
- dnaaf11: (position) dnaaf11<hi3308Tg/hi3308Tg> (AB/TU) ZDB-PUB-080616-15
- unm_t31173: (position) unm_t31173<t31173> (TU) ZDB-PUB-060606-1
- yap1: (split bilaterally) ha01Tg; ncv11Tg + MO1-yap1 ZDB-PUB-141015-1; (mislocalised) AB/TU + MO2-yap1 ZDB-PUB-190913-12; (split bilaterally) AB + MO1-yap1 ZDB-PUB-141015-1; 3 more
- synpo2lb (synaptopodin 2-like b): (increased width) WT + MO1-synpo2lb ZDB-PUB-100317-14
- unm_t30348: (shape) unm_t30348<t30348> (TU) ZDB-PUB-060606-1
- gdf3: (absent) gdf3<zy51/zy51> (AB) ZDB-PUB-171117-6; (absent) gdf3<zy52/zy52> (AB) ZDB-PUB-171117-6; (bilateral symmetry) WT + MO3-gdf3 ZDB-PUB-130710-51
- grem2b: (decreased length) AB/TL + MO3-grem2b ZDB-PUB-121214-8; (decreased thickness) AB/TL + MO3-grem2b ZDB-PUB-121214-8
- cygb2: (embryonic heart tube left/right pattern formation decreased process quality) cygb2<pt801a/pt801a> (AB) ZDB-PUB-231215-10
- cobl (cordon-bleu WH2 repeat protein): (bilateral symmetry) f1Tg + MO1-cobl ZDB-PUB-101209-18; (bilateral symmetry) f1Tg + MO1-cobl + MO2-cobl ZDB-PUB-101209-18
- tdgf1: (bilateral symmetry) tdgf1<m134/m134> (AB) ZDB-PUB-990607-10; (bilateral symmetry) tdgf1<tz257/tz257> ZDB-PUB-130208-3
- vgll4l (vestigial like 4 like): (mislocalised) AB/TU + MO3-vgll4l ZDB-PUB-190913-12; (mislocalised) vgll4l<va1/va1> ZDB-PUB-190913-12; (mislocalised) AB/TU + MO4-vgll4l ZDB-PUB-190913-12
- gle1: (position) vu504Tg + MO1-gle1 + MO2-gle1 ZDB-PUB-161231-4
- supt5h: (poorly differentiated) supt5h<fh20/fh20> ZDB-PUB-050930-13
- prrx1a: (position) AB + MO2-prrx1a ZDB-PUB-170908-5
- gata6: (malformed) WT + MO1-gata6 ZDB-PUB-070920-17
- atg7: (linear) AB + MO1-atg7 ZDB-PUB-140321-6
- unm_t30807: (position) unm_t30807<t30807> (TU) ZDB-PUB-060606-1
- ezh2: (increased amount) ezh2<hu5670/hu5670> ZDB-PUB-190907-2; (anatomical region mislocalised) ezh2<hu5670/hu5670> ZDB-PUB-160506-10
- myo1d: (mislocalised) myo1d<nce16c/nce16c> ZDB-PUB-180518-3; (heart jogging decreased process quality) myo1d<nce16c/nce16c> ZDB-PUB-180518-3; (heart jogging decreased process quality) myo1d<nce16b/nce16b> ZDB-PUB-180518-3; 1 more
- dnmt3ba: (mislocalised) dnmt3ba<mk26/mk26> ZDB-PUB-190913-12
- spns2: (increased amount) spns2<ko157/ko157> ZDB-PUB-130904-3; (mislocalised laterally) spns2<ko157/+>; ko07Tg ZDB-PUB-130904-3; (increased amount) spns2<ko157/+>; ko07Tg ZDB-PUB-130904-3
- unm_t30411: (shape) unm_t30411<t30411> (TU) ZDB-PUB-060606-1
- unm_t30808: (position) unm_t30808<t30808> (TU) ZDB-PUB-060606-1
- npas4l (neuronal PAS domain protein 4 like): (decreased length) npas4l<s5/s5> ZDB-PUB-070614-24; (spatial pattern) twu34Tg/twu34Tg + MO1-npas4l ZDB-PUB-230908-65; (increased width) npas4l<s5/s5> ZDB-PUB-070614-24
- gjc4b (gap junction protein gamma 4b): (mislocalised radially) WT + MO1-gjc4b ZDB-PUB-091023-7
- unm_t30874: (position) unm_t30874<t30874> (TU) ZDB-PUB-060606-1
- unm_t30798: (position) unm_t30798<t30798> (TU) ZDB-PUB-060606-1
- zic3 (zic family member 3 heterotaxy 1 (odd-paired homolog, Drosophila)): (straight) zf2036Tg + MO4-zic3 ZDB-PUB-180820-13; (straight) TU + MO4-zic3 ZDB-PUB-180820-13
- furina: (morphology) furina<hu119/hu119> ZDB-PUB-100730-1; (morphology) furina<hu119/hu119> ZDB-PUB-090616-45
- kif7 (kinesin family member 7): (inverted) AB + MO1-kif7 + MO4-tp53 ZDB-PUB-090324-16; (symmetry) AB + MO1-kif7 + MO4-tp53 ZDB-PUB-090324-16
- ctr9: (malformed) ctr9<la961/la961> (AB) ZDB-PUB-110316-17; (aplastic) ctr9<la961/la961> (AB) ZDB-PUB-110316-17; (hypoplastic) ctr9<la961/la961> (AB) ZDB-PUB-110316-17
- znf703: (mislocalised) WT + MO1-znf703 ZDB-PUB-150904-15
- dnmt3bb.2: (mislocalised) dnmt3bb.2<mk23/mk23> ZDB-PUB-190913-12; (mislocalised) AB/TU + MO1-dnmt3bb.2 + MO3-dnmt3bb.2 ZDB-PUB-190913-12
- tbx20: (morphology) AB + MO1-tbx20 ZDB-PUB-021105-11; (decreased amount) tbx20<la1110/la1110> ZDB-PUB-161215-24; (morphology) AB + MO2-tbx20 ZDB-PUB-021105-11; 1 more
- unm_t31180: (position) unm_t31180<t31180> (TU) ZDB-PUB-060606-1
- ephb4b: (heart jogging decreased occurrence) ephb4b<tsu25/tsu25> ZDB-PUB-160612-7
- unm_t30843: (position) unm_t30843<t30843> (TU) ZDB-PUB-060606-1
- unm_t31130: (position) unm_t31130<t31130> (TU) ZDB-PUB-060606-1
- dicer1: (morphology) dicer1<hu715/hu715> ZDB-PUB-110701-1
- atoh8: (shape) p150Tg + MO3-atoh8 ZDB-PUB-170314-14; (shape) TL + MO3-atoh8 + MO4-atoh8 + MO5-atoh8 ZDB-PUB-170314-14
- unm_t30353: (shape) unm_t30353<t30353> (TU) ZDB-PUB-060606-1
- unm_t30642: (shape) unm_t30642<t30642> (TU) ZDB-PUB-060606-1
- med14: (malformed) med14<s231/s231> ZDB-PUB-150317-4; (malformed) WT + MO1-med14 ZDB-PUB-150317-4
- mef2cb: (shortened) WT + MO2-mef2cb ZDB-PUB-120706-11
- gata5: (malformed) WT + MO1-gata5 ZDB-PUB-070920-17; (fused with heart tube) gata5<tm236a/tm236a> ZDB-PUB-970210-25; (duplicated) gata5<tm236a/tm236a> ZDB-PUB-970210-25; 2 more
- ddx39ab (DExD-box helicase 39Ab): (decreased amount) ddx39ab<nju203Gt/nju203Gt> ZDB-PUB-180418-14; (sarcomere disorganized) ddx39ab<nju203Gt/nju203Gt> ZDB-PUB-180418-14
- dnmt3bb.1: (mislocalised) AB/TU + MO1-dnmt3bb.1 + MO2-dnmt3bb.1 ZDB-PUB-190913-12; (position) WT + MO1-dnmt3bb.1 ZDB-PUB-170909-7; (position) dnmt3bb.1<ioz103/ioz103> ZDB-PUB-170909-7; 2 more
- unm_tk34b: (decreased functionality) unm_tk34b<tk34b/tk34b> ZDB-PUB-970210-34
- hel: (decreased functionality) hel<tg287/tg287> ZDB-PUB-970210-34
- unm_t30878: (position) unm_t30878<t30878> (TU) ZDB-PUB-060606-1
- fn1a: (straight) fn1a<kt259/kt259> ZDB-PUB-130904-3; (straight) fn1a<kt259/kt259>; ko07Tg ZDB-PUB-130904-3; (duplicated) fn1a<ta219/ta219> ZDB-PUB-970210-25
- unm_hu304: (morphology) unm_hu304<hu304> ZDB-PUB-100730-1
- unm_t30872: (position) unm_t30872<t30872> (TU) ZDB-PUB-060606-1
- mapk8a: (decreased length) mapk8a<n2/n2>; twu34Tg (AB) ZDB-PUB-200519-3
- ogg1: (decreased length) WT + MO1-ogg1 ZDB-PUB-130816-4; (condensed) WT + MO1-ogg1 ZDB-PUB-130816-4
- unm_t30797: (position) unm_t30797<t30797> (TU) ZDB-PUB-060606-1
- wwtr1: (mislocalised) AB/TU + MO1-wwtr1 ZDB-PUB-190913-12; (mislocalised) wwtr1<va4/va4> ZDB-PUB-190913-12; (mislocalised) AB/TU + MO3-wwtr1 ZDB-PUB-190913-12
- myo1g: (mislocalised) myo1g<sa17276/sa17276> ZDB-PUB-180518-3; (heart jogging decreased process quality) myo1g<sa17276/sa17276> ZDB-PUB-180518-3
- unm_t30568: (shape) unm_t30568<t30568> (TU) ZDB-PUB-060606-1
- becn1: (linear) AB + MO2-becn1 ZDB-PUB-140321-6
- mixl1: (bifurcated) mixl1<m425/m425> ZDB-PUB-021105-10; (bifurcated) mixl1<m425/m425> (AB) ZDB-PUB-970210-24; (duplicated) mixl1<m425/m425> (AB) ZDB-PUB-970210-24
- unm_t30803: (position) unm_t30803<t30803> (TU) ZDB-PUB-060606-1
- cdh1: (position) twu34Tg + MO4-cdh1 ZDB-PUB-170909-7
- lft1: (bifurcated) lft1<a145/a145> ZDB-PUB-171208-5; (spatial pattern) lft1<a145/a145> ZDB-PUB-171208-5
- man1a2: (embryonic heart tube left/right pattern formation disrupted) WT + MO1-man1a2 ZDB-PUB-201120-132; (spatial pattern) WT + MO1-man1a2 ZDB-PUB-201120-132; (heart looping disrupted) WT + MO1-man1a2 ZDB-PUB-201120-132
- unm_t30591: (shape) unm_t30591<t30591> (TU) ZDB-PUB-060606-1
- lamc1: (decreased amount) AB + CRISPR1-lamc1 + CRISPR2-lamc1 ZDB-PUB-210928-13
- tead3a: (mislocalised) AB/TU + MO2-tead3a ZDB-PUB-190913-12; (mislocalised) tead3a<sa14593/sa14593> ZDB-PUB-190913-12; (mislocalised) AB/TU + MO3-tead3a ZDB-PUB-190913-12
- itgav: (positional polarity) WT + MO1-itgav ZDB-PUB-100929-2
- unm_t30975: (position) unm_t30975<t30975> (TU) ZDB-PUB-060606-1
- unm_hu202: (morphology) unm_hu202<hu202> ZDB-PUB-100730-1
- camk2a: (centered) WT + MO2-camk2a ZDB-PUB-100719-59; (inverted) WT + MO2-camk2a ZDB-PUB-100719-59
- cfap20: (heterotaxic) WT + MO1-cfap20 ZDB-PUB-170525-9
- unm_t30879: (position) unm_t30879<t30879> (TU) ZDB-PUB-060606-1
- bmpr1aa: (aligned with whole organism central region) bmpr1aa<hu4087/hu4087> ZDB-PUB-111025-3; (morphology) bmpr1aa<hu4087/hu4087> ZDB-PUB-100730-1
- dnmt1: (position) twu34Tg + MO4-dnmt1 ZDB-PUB-170909-7
- dub: (inverted) twu34Tg + MO1-dub ZDB-PUB-061020-8
- ccn2a: (split bilaterally) ha01Tg + MO3-ccn2a ZDB-PUB-141015-1
- unm_t30547: (shape) unm_t30547<t30547> (TU) ZDB-PUB-060606-1
- nphp4 (nephronophthisis 4): (centered) li1Tg + MO3-nphp4 + MO4-tp53 ZDB-PUB-110602-26; (left side of axis) WT + MO3-nphp4 + MO4-tp53 ZDB-PUB-110602-26; (centered) WT + MO3-nphp4 + MO4-tp53 ZDB-PUB-110602-26; 1 more
- fzd2: (inverted) WT + MO2-fzd2 + MO3-fzd2 ZDB-PUB-061020-8
- kat2a: (spatial pattern) WT + CRISPR1-kat2a ZDB-PUB-171128-11; (decreased distribution) WT + CRISPR1-kat2a ZDB-PUB-171128-11; (decreased amount) WT + CRISPR1-kat2a ZDB-PUB-171128-11
- pdlim7: (condensed) WT + MO3-pdlim7 ZDB-PUB-091120-30; (decreased length) WT + MO4-pdlim7 ZDB-PUB-091120-30; (decreased length) WT + MO3-pdlim7 ZDB-PUB-091120-30; 1 more
- setdb2: (mislocalised radially) WT + MO1-setdb2 ZDB-PUB-110128-11; (mislocalised radially) WT + MO2-setdb2 ZDB-PUB-110128-11; (centered) WT + MO2-setdb2 ZDB-PUB-110128-11; 1 more
- unm_t31171: (position) unm_t31171<t31171> (TU) ZDB-PUB-060606-1
- unm_t30897: (position) unm_t30897<t30897> (TU) ZDB-PUB-060606-1
- unm_t30880: (position) unm_t30880<t30880> (TU) ZDB-PUB-060606-1
- unm_t30381: (shape) unm_t30381<t30381> (TU) ZDB-PUB-060606-1
- unm_t30877: (position) unm_t30877<t30877> (TU) ZDB-PUB-060606-1
- ippk (inositol-pentakisphosphate 2-kinase): (position) WT + MO1-ippk ZDB-PUB-071210-31; (position) vu504Tg + MO1-ippk ZDB-PUB-161231-4
- unm_t30969: (position) unm_t30969<t30969> (TU) ZDB-PUB-060606-1
- unm_t30976: (position) unm_t30976<t30976> (TU) ZDB-PUB-060606-1
- ubiad1: (position) ubiad1<bns31131> (TU) ZDB-PUB-060606-1
- ift38: (position) cluap1<au5/au5> ZDB-PUB-140628-4; (mislocalised) WT + MO1-cluap1 ZDB-PUB-090526-31; (bilateral symmetry) WT + MO1-cluap1 ZDB-PUB-090526-31; 2 more
- noto: (bilateral symmetry) noto<n1/n1> (AB) ZDB-PUB-990607-10
- grk3: (elongated) AB + MO2-grk3 ZDB-PUB-090616-35
- ywhag1: (increased size) WT + MO1-ywhag1 ZDB-PUB-100211-32; (increased size) WT + MO2-ywhag1 ZDB-PUB-100211-32; (increased size) WT + MO1-ywhag1 + MO2-ywhag1 ZDB-PUB-100211-32
- unm_t30804: (position) unm_t30804<t30804> (TU) ZDB-PUB-060606-1
- nudc (nudC nuclear distribution protein): (mislocalised medially) AB + MO1-nudc ZDB-PUB-151226-2; (displaced to whole organism right side) AB + MO1-nudc ZDB-PUB-151226-2
- unm_t30898: (position) unm_t30898<t30898> (TU) ZDB-PUB-060606-1
- ajuba: (peripheral region increased distribution) s883Tg + MO1-ajuba ZDB-PUB-120718-2; (increased distribution) s883Tg + MO1-ajuba ZDB-PUB-120718-2
- unm_t30795: (position) unm_t30795<t30795> (TU) ZDB-PUB-060606-1
- cemip2: (mislocalised radially) cemip2<hu4800/hu4800> (AB/TL) ZDB-PUB-110914-5; (mislocalised radially) WT + MO2-cemip2 ZDB-PUB-110914-5; (mislocalised radially) cemip2<hu4800/+>; cemip2<hu5935/+> (AB/TL) ZDB-PUB-110914-5; 1 more
- unm_t30841: (position) unm_t30841<t30841> (TU) ZDB-PUB-060606-1
- unm_t30592: (shape) unm_t30592<t30592> (TU) ZDB-PUB-060606-1
- camk2g1: (inverted) WT + MO1-camk2g1 ZDB-PUB-100719-59; (centered) WT + MO1-camk2g1 ZDB-PUB-100719-59
- unm_t31134: (position) unm_t31134<t31134> (TU) ZDB-PUB-060606-1
- hand2: (aplastic) AB + MO2-hand2 ZDB-PUB-090720-3
- vangl2: (spatial pattern) vangl2<m209/m209> ZDB-PUB-231011-53; (embryonic heart tube formation process quality) vangl2<m209/m209> ZDB-PUB-231011-53
- ambra1b: (malformed) WT + MO1-ambra1b ZDB-PUB-200423-6
- unm_t30873: (position) unm_t30873<t30873> (TU) ZDB-PUB-060606-1
- septin15: (bilateral symmetry) WT + MO1-septin15 ZDB-PUB-140410-21
- mgaa: (decreased thickness) twu34Tg + MO1-mgaa ZDB-PUB-100105-40; (collapsed) twu34Tg + MO1-mgaa ZDB-PUB-100105-40
- gpr161b: (morphology) WT + MO1-gpr161b ZDB-PUB-080902-26
- foxh1: (centered) foxh1<pr1/pr1> ZDB-PUB-110609-58
- unm_t30972: (position) unm_t30972<t30972> (TU) ZDB-PUB-060606-1
- rock2b: (inverted) AB + MO2-rock2b ZDB-PUB-101201-10; (centered) AB + MO2-rock2b ZDB-PUB-101201-10; (centered) AB + MO1-rock2b ZDB-PUB-101201-10; 1 more
- megf8: (position) WT + MO1-megf8 ZDB-PUB-090217-44
- unm_t30550: (shape) unm_t30550<t30550> (TU) ZDB-PUB-060606-1
- atg5: (linear) AB + MO4-atg5 ZDB-PUB-140321-6
- cldn5a: (mislocalised) TU + MO2-cldn5a ZDB-PUB-170805-14; (mislocalised) TU + MO3-cldn5a ZDB-PUB-170805-14; (mislocalised) TU + CRISPR1-cldn5a ZDB-PUB-170805-14; 1 more
- tead1a: (mislocalised) AB/TU + MO2-tead1a ZDB-PUB-190913-12; (mislocalised) AB/TU + MO1-tead1a ZDB-PUB-190913-12
- rbpjb: (decreased length) WT + MO1-rbpjb + MO2-rbpjb ZDB-PUB-061116-11
- sox32: (duplicated) sox32<ta56/ta56> ZDB-PUB-970210-25
- nkx2-5: (decreased amount) nkx2.5<vu179/vu179> ZDB-PUB-180124-10
- unm_t30707: (shape) unm_t30707<t30707> (TU) ZDB-PUB-060606-1
- golgb1: (mislocalised) twu34Tg + MO1-golgb1 ZDB-PUB-170527-6; (mislocalised) twu34Tg + MO2-golgb1 ZDB-PUB-170527-6
- unm_t30794: (position) unm_t30794<t30794> (TU) ZDB-PUB-060606-1
- cfl1: (mislocalised medially) AB + MO2-cfl1 ZDB-PUB-151226-2; (displaced to whole organism right side) AB + MO2-cfl1 ZDB-PUB-151226-2
- fsd1: (mislocalised) AB + MO1-fsd1 ZDB-PUB-190131-1; (mislocalised) AB + CRISPR1-fsd1 ZDB-PUB-190131-1; (mislocalised) AB + MO2-fsd1 ZDB-PUB-190131-1
- tsc1a: (bilateral symmetry) WT + MO1-tsc1a ZDB-PUB-081121-7
- unm_t30796: (position) unm_t30796<t30796> (TU) ZDB-PUB-060606-1
- cfap53: (heart jogging decreased process quality) cfap53<hu10478/hu10478> ZDB-PUB-151105-3
- unm_t30412: (shape) unm_t30412<t30412> (TU) ZDB-PUB-060606-1
- klf8: (medial orientation) AB + MO2-klf8 ZDB-PUB-170720-15; (displaced to whole organism right side) AB + MO2-klf8 ZDB-PUB-170720-15; (medial orientation) AB + MO1-klf8 ZDB-PUB-170720-15; 1 more
- unm_t30842: (position) unm_t30842<t30842> (TU) ZDB-PUB-060606-1
- rnf2 (ring finger protein 2): (increased amount) rnf2<ihb806/ihb806>; f1Tg (AB) ZDB-PUB-211116-10; (decreased amount) rnf2<ihb806/ihb806>; f1Tg (AB) ZDB-PUB-211116-10
- unm_t30881: (position) unm_t30881<t30881> (TU) ZDB-PUB-060606-1
- sema3fb: (spatial pattern) sema3fb<ca305/ca305> ZDB-PUB-220824-7
- stk36: (symmetry) AB + MO1-stk36 + MO4-tp53 ZDB-PUB-090324-16; (straight) AB + MO1-stk36 + MO4-tp53 ZDB-PUB-090324-16; (inverted) AB + MO1-stk36 + MO4-tp53 ZDB-PUB-090324-16
- akap12b: (spatial pattern) WT + MO2-akap12b ZDB-PUB-190807-13; (determination of heart left/right asymmetry decreased process quality) WT + MO2-akap12b ZDB-PUB-190807-13
- unm_t30974: (position) unm_t30974<t30974> (TU) ZDB-PUB-060606-1
- unm_t30876: (position) unm_t30876<t30876> (TU) ZDB-PUB-060606-1
- unm_t30875: (position) unm_t30875<t30875> (TU) ZDB-PUB-060606-1
- unm_t30654: (shape) unm_t30654<t30654> (TU) ZDB-PUB-060606-1

Further genes annotated to more specific terms (11):
- rargb (retinoic acid receptor, gamma b)
- isl1a (ISL LIM homeobox 1a)
- apc (APC regulator of WNT signaling pathway)
- foxc1a (forkhead box C1a)
- irx4a (iroquois homeobox 4a)
- rock2a (rho-associated, coiled-coil containing protein kinase 2a)
- pdgfra (platelet-derived growth factor receptor, alpha polypeptide)
- ltbp3 (latent transforming growth factor beta binding protein 3)
- hdac1 (histone deacetylase 1)
- ldb3a (LIM domain binding 3a)
- tal1 (T-cell acute lymphocytic leukemia 1)

Identifier: ZFA:0000360
Parent terms: is a anatomical entity; is a cavitated compound organ; part of cardiovascular system; part of pericardial region
Child terms with annotated genes: presumptive bulbus arteriosus (2); presumptive atrium heart tube (10); presumptive cardiac ventricle heart tube (11); presumptive sinus venosus (1); presumptive atrioventricular canal (1); presumptive endocardium (3)
